microRNA set: brain development (GO:0007420)
Species: Homo sapiens
Database: miEAA, GO Annotations indirect mature

microRNAs (1379):
hsa-let-7a-3p, hsa-let-7a-5p, hsa-let-7b-3p, hsa-let-7b-5p, hsa-let-7c-3p, hsa-let-7c-5p, hsa-let-7d-5p, hsa-let-7e-5p, hsa-let-7f-1-3p, hsa-let-7f-2-3p, hsa-let-7f-5p, hsa-let-7g-5p, hsa-let-7i-5p, hsa-miR-1-3p, hsa-miR-100-3p, hsa-miR-100-5p, hsa-miR-101-3p, hsa-miR-103a-3p, hsa-miR-106a-5p, hsa-miR-106b-3p, hsa-miR-106b-5p, hsa-miR-107, hsa-miR-10a-3p, hsa-miR-10a-5p, hsa-miR-10b-3p,
hsa-miR-10b-5p, hsa-miR-1178-5p, hsa-miR-1179, hsa-miR-1181, hsa-miR-1183, hsa-miR-1185-1-3p, hsa-miR-1185-2-3p, hsa-miR-1185-5p, hsa-miR-1193, hsa-miR-1197, hsa-miR-1199-5p, hsa-miR-1200, hsa-miR-1202, hsa-miR-1203, hsa-miR-1206, hsa-miR-1207-5p, hsa-miR-122-3p, hsa-miR-1224-5p, hsa-miR-1226-3p, hsa-miR-1227-5p, hsa-miR-1228-3p, hsa-miR-1229-3p, hsa-miR-1234-3p, hsa-miR-1236-3p, hsa-miR-1236-5p,
hsa-miR-1237-3p, hsa-miR-1237-5p, hsa-miR-1238-5p, hsa-miR-124-3p, hsa-miR-124-5p, hsa-miR-1244, hsa-miR-1245a, hsa-miR-1246, hsa-miR-1247-3p, hsa-miR-1247-5p, hsa-miR-1248, hsa-miR-1249-3p, hsa-miR-1249-5p, hsa-miR-1250-3p, hsa-miR-1253, hsa-miR-1255a, hsa-miR-1255b-5p, hsa-miR-1257, hsa-miR-125a-3p, hsa-miR-125a-5p, hsa-miR-125b-5p, hsa-miR-126-3p, hsa-miR-1262, hsa-miR-1265, hsa-miR-1266-5p,
hsa-miR-1267, hsa-miR-1269a, hsa-miR-127-5p, hsa-miR-1271-3p, hsa-miR-1272, hsa-miR-1273h-5p, hsa-miR-1275, hsa-miR-1276, hsa-miR-1277-5p, hsa-miR-128-1-5p, hsa-miR-128-2-5p, hsa-miR-128-3p, hsa-miR-1281, hsa-miR-1284, hsa-miR-1285-3p, hsa-miR-1285-5p, hsa-miR-1286, hsa-miR-1288-5p, hsa-miR-129-5p, hsa-miR-1290, hsa-miR-1291, hsa-miR-1292-5p, hsa-miR-1293, hsa-miR-1295b-3p, hsa-miR-1295b-5p,
hsa-miR-1296-3p, hsa-miR-1296-5p, hsa-miR-1297, hsa-miR-1298-3p, hsa-miR-1299, hsa-miR-1301-3p, hsa-miR-1304-3p, hsa-miR-1305, hsa-miR-1306-5p, hsa-miR-1307-3p, hsa-miR-130a-3p, hsa-miR-130b-3p, hsa-miR-130b-5p, hsa-miR-132-3p, hsa-miR-1321, hsa-miR-133a-3p, hsa-miR-133b, hsa-miR-1343-3p, hsa-miR-1343-5p, hsa-miR-136-5p, hsa-miR-137-3p, hsa-miR-138-1-3p, hsa-miR-138-2-3p, hsa-miR-138-5p, hsa-miR-139-5p,
hsa-miR-140-3p, hsa-miR-141-3p, hsa-miR-142-3p, hsa-miR-142-5p, hsa-miR-143-5p, hsa-miR-144-3p, hsa-miR-145-5p, hsa-miR-1468-3p, hsa-miR-146a-3p, hsa-miR-146a-5p, hsa-miR-146b-3p, hsa-miR-1470, hsa-miR-147a, hsa-miR-148a-5p, hsa-miR-148b-3p, hsa-miR-149-3p, hsa-miR-149-5p, hsa-miR-150-5p, hsa-miR-153-3p, hsa-miR-153-5p, hsa-miR-1538, hsa-miR-155-5p, hsa-miR-1587, hsa-miR-15a-3p, hsa-miR-15a-5p,
hsa-miR-15b-3p, hsa-miR-15b-5p, hsa-miR-16-1-3p, hsa-miR-16-5p, hsa-miR-17-5p, hsa-miR-181a-5p, hsa-miR-181b-3p, hsa-miR-181b-5p, hsa-miR-181c-3p, hsa-miR-181c-5p, hsa-miR-181d-5p, hsa-miR-1827, hsa-miR-183-5p, hsa-miR-184, hsa-miR-185-3p, hsa-miR-185-5p, hsa-miR-186-3p, hsa-miR-186-5p, hsa-miR-187-5p, hsa-miR-188-5p, hsa-miR-18a-3p, hsa-miR-18a-5p, hsa-miR-1908-5p, hsa-miR-1909-3p, hsa-miR-190a-3p,
hsa-miR-191-5p, hsa-miR-1910-3p, hsa-miR-1910-5p, hsa-miR-1912-3p, hsa-miR-1913, hsa-miR-1915-3p, hsa-miR-192-3p, hsa-miR-192-5p, hsa-miR-193a-3p, hsa-miR-193b-3p, hsa-miR-194-3p, hsa-miR-194-5p, hsa-miR-195-3p, hsa-miR-195-5p, hsa-miR-196a-5p, hsa-miR-196b-5p, hsa-miR-197-3p, hsa-miR-1972, hsa-miR-1976, hsa-miR-198, hsa-miR-199a-3p, hsa-miR-199a-5p, hsa-miR-199b-3p, hsa-miR-19a-3p, hsa-miR-19b-3p,
hsa-miR-200a-3p, hsa-miR-200b-3p, hsa-miR-200c-3p, hsa-miR-202-3p, hsa-miR-202-5p, hsa-miR-203a-3p, hsa-miR-203b-3p, hsa-miR-204-3p, hsa-miR-204-5p, hsa-miR-205-3p, hsa-miR-205-5p, hsa-miR-2053, hsa-miR-208a-3p, hsa-miR-208a-5p, hsa-miR-208b-5p, hsa-miR-20a-3p, hsa-miR-20a-5p, hsa-miR-20b-5p, hsa-miR-21-5p, hsa-miR-210-3p, hsa-miR-211-3p, hsa-miR-211-5p, hsa-miR-2110, hsa-miR-2113, hsa-miR-2114-5p,
hsa-miR-2115-3p, hsa-miR-2116-3p, hsa-miR-2116-5p, hsa-miR-212-3p, hsa-miR-214-3p, hsa-miR-214-5p, hsa-miR-215-5p, hsa-miR-216a-3p, hsa-miR-216a-5p, hsa-miR-216b-3p, hsa-miR-216b-5p, hsa-miR-218-5p, hsa-miR-219b-3p, hsa-miR-22-3p, hsa-miR-22-5p, hsa-miR-221-3p, hsa-miR-221-5p, hsa-miR-222-3p, hsa-miR-222-5p, hsa-miR-223-5p, hsa-miR-224-3p, hsa-miR-224-5p, hsa-miR-2276-3p, hsa-miR-2276-5p, hsa-miR-2355-5p,
hsa-miR-2392, hsa-miR-23a-3p, hsa-miR-23a-5p, hsa-miR-23b-5p, hsa-miR-24-1-5p, hsa-miR-24-2-5p, hsa-miR-24-3p, hsa-miR-2467-3p, hsa-miR-2467-5p, hsa-miR-25-3p, hsa-miR-2681-5p, hsa-miR-2682-5p, hsa-miR-26a-1-3p, hsa-miR-26a-2-3p, hsa-miR-26a-5p, hsa-miR-26b-5p, hsa-miR-27a-3p, hsa-miR-27a-5p, hsa-miR-27b-3p, hsa-miR-27b-5p, hsa-miR-2861, hsa-miR-2909, hsa-miR-296-3p, hsa-miR-297, hsa-miR-298,
hsa-miR-29a-3p, hsa-miR-29b-1-5p, hsa-miR-29b-2-5p, hsa-miR-29b-3p, hsa-miR-29c-3p, hsa-miR-300, hsa-miR-301a-3p, hsa-miR-301b-3p, hsa-miR-302a-3p, hsa-miR-302b-3p, hsa-miR-302c-3p, hsa-miR-302c-5p, hsa-miR-302d-3p, hsa-miR-302e, hsa-miR-302f, hsa-miR-3065-5p, hsa-miR-3074-5p, hsa-miR-30a-3p, hsa-miR-30a-5p, hsa-miR-30b-3p, hsa-miR-30b-5p, hsa-miR-30c-1-3p, hsa-miR-30c-2-3p, hsa-miR-30c-5p, hsa-miR-30d-3p,
hsa-miR-30d-5p, hsa-miR-30e-3p, hsa-miR-30e-5p, hsa-miR-31-3p, hsa-miR-3119, hsa-miR-3120-3p, hsa-miR-3121-3p, hsa-miR-3121-5p, hsa-miR-3122, hsa-miR-3123, hsa-miR-3124-3p, hsa-miR-3125, hsa-miR-3126-3p, hsa-miR-3127-3p, hsa-miR-3128, hsa-miR-3129-5p, hsa-miR-3130-5p, hsa-miR-3133, hsa-miR-3134, hsa-miR-3136-5p, hsa-miR-3144-5p, hsa-miR-3145-3p, hsa-miR-3148, hsa-miR-3150a-3p, hsa-miR-3150b-3p,
hsa-miR-3151-3p, hsa-miR-3151-5p, hsa-miR-3152-3p, hsa-miR-3153, hsa-miR-3154, hsa-miR-3155a, hsa-miR-3155b, hsa-miR-3157-5p, hsa-miR-3158-3p, hsa-miR-3160-3p, hsa-miR-3160-5p, hsa-miR-3162-3p, hsa-miR-3163, hsa-miR-3167, hsa-miR-3173-5p, hsa-miR-3175, hsa-miR-3176, hsa-miR-3177-5p, hsa-miR-3179, hsa-miR-3180, hsa-miR-3180-3p, hsa-miR-3180-5p, hsa-miR-3183, hsa-miR-3184-3p, hsa-miR-3184-5p,
hsa-miR-3185, hsa-miR-3187-3p, hsa-miR-3187-5p, hsa-miR-3189-5p, hsa-miR-3190-3p, hsa-miR-3190-5p, hsa-miR-3191-3p, hsa-miR-3192-3p, hsa-miR-3194-3p, hsa-miR-3196, hsa-miR-3198, hsa-miR-32-5p, hsa-miR-3200-5p, hsa-miR-3202, hsa-miR-320a-3p, hsa-miR-324-3p, hsa-miR-324-5p, hsa-miR-326, hsa-miR-328-5p, hsa-miR-329-3p, hsa-miR-329-5p, hsa-miR-330-3p, hsa-miR-330-5p, hsa-miR-331-3p, hsa-miR-331-5p,
hsa-miR-335-3p, hsa-miR-335-5p, hsa-miR-338-3p, hsa-miR-338-5p, hsa-miR-339-5p, hsa-miR-33a-3p, hsa-miR-33a-5p, hsa-miR-33b-5p, hsa-miR-340-3p, hsa-miR-340-5p, hsa-miR-342-3p, hsa-miR-342-5p, hsa-miR-345-3p, hsa-miR-346, hsa-miR-34a-5p, hsa-miR-34b-5p, hsa-miR-34c-5p, hsa-miR-3529-3p, hsa-miR-3529-5p, hsa-miR-3605-5p, hsa-miR-3606-3p, hsa-miR-3606-5p, hsa-miR-3609, hsa-miR-361-3p, hsa-miR-361-5p,
hsa-miR-3612, hsa-miR-3613-3p, hsa-miR-3614-3p, hsa-miR-3619-5p, hsa-miR-362-3p, hsa-miR-3620-3p, hsa-miR-3620-5p, hsa-miR-3622a-5p, hsa-miR-363-3p, hsa-miR-363-5p, hsa-miR-3646, hsa-miR-3649, hsa-miR-3650, hsa-miR-365a-3p, hsa-miR-365b-3p, hsa-miR-3662, hsa-miR-3663-5p, hsa-miR-3664-3p, hsa-miR-3665, hsa-miR-3666, hsa-miR-3667-3p, hsa-miR-367-3p, hsa-miR-367-5p, hsa-miR-3671, hsa-miR-3672,
hsa-miR-3677-5p, hsa-miR-3679-3p, hsa-miR-3679-5p, hsa-miR-3680-3p, hsa-miR-3681-3p, hsa-miR-3681-5p, hsa-miR-3686, hsa-miR-3688-3p, hsa-miR-3688-5p, hsa-miR-3689a-3p, hsa-miR-3689b-3p, hsa-miR-3689c, hsa-miR-3689d, hsa-miR-369-3p, hsa-miR-369-5p, hsa-miR-3691-3p, hsa-miR-370-3p, hsa-miR-3714, hsa-miR-371b-3p, hsa-miR-371b-5p, hsa-miR-372-3p, hsa-miR-373-3p, hsa-miR-373-5p, hsa-miR-374a-5p, hsa-miR-374b-5p,
hsa-miR-374c-5p, hsa-miR-375-3p, hsa-miR-376a-3p, hsa-miR-376b-3p, hsa-miR-376c-3p, hsa-miR-377-3p, hsa-miR-377-5p, hsa-miR-378a-3p, hsa-miR-378a-5p, hsa-miR-378g, hsa-miR-378j, hsa-miR-379-5p, hsa-miR-381-3p, hsa-miR-382-5p, hsa-miR-383-3p, hsa-miR-383-5p, hsa-miR-3908, hsa-miR-3911, hsa-miR-3912-5p, hsa-miR-3913-3p, hsa-miR-3913-5p, hsa-miR-3914, hsa-miR-3915, hsa-miR-3916, hsa-miR-3919,
hsa-miR-3922-3p, hsa-miR-3924, hsa-miR-3925-3p, hsa-miR-3925-5p, hsa-miR-3926, hsa-miR-3927-3p, hsa-miR-3928-3p, hsa-miR-3934-3p, hsa-miR-3934-5p, hsa-miR-3935, hsa-miR-3936, hsa-miR-3937, hsa-miR-3938, hsa-miR-3940-5p, hsa-miR-3941, hsa-miR-3942-3p, hsa-miR-3942-5p, hsa-miR-3944-5p, hsa-miR-3972, hsa-miR-3973, hsa-miR-3978, hsa-miR-409-3p, hsa-miR-410-3p, hsa-miR-411-5p, hsa-miR-412-3p,
hsa-miR-421, hsa-miR-422a, hsa-miR-423-3p, hsa-miR-423-5p, hsa-miR-424-5p, hsa-miR-4252, hsa-miR-4257, hsa-miR-4260, hsa-miR-4261, hsa-miR-4262, hsa-miR-4266, hsa-miR-4267, hsa-miR-4269, hsa-miR-4270, hsa-miR-4271, hsa-miR-4272, hsa-miR-4279, hsa-miR-4282, hsa-miR-4283, hsa-miR-4284, hsa-miR-4286, hsa-miR-4287, hsa-miR-429, hsa-miR-4290, hsa-miR-4291,
hsa-miR-4294, hsa-miR-4295, hsa-miR-4297, hsa-miR-4300, hsa-miR-4302, hsa-miR-4303, hsa-miR-4306, hsa-miR-4309, hsa-miR-431-5p, hsa-miR-4311, hsa-miR-4316, hsa-miR-4317, hsa-miR-4318, hsa-miR-4319, hsa-miR-432-3p, hsa-miR-432-5p, hsa-miR-4321, hsa-miR-4324, hsa-miR-4325, hsa-miR-4327, hsa-miR-433-3p, hsa-miR-4330, hsa-miR-4421, hsa-miR-4423-3p, hsa-miR-4423-5p,
hsa-miR-4424, hsa-miR-4426, hsa-miR-4428, hsa-miR-4429, hsa-miR-4432, hsa-miR-4433a-3p, hsa-miR-4433a-5p, hsa-miR-4433b-3p, hsa-miR-4435, hsa-miR-4438, hsa-miR-4439, hsa-miR-4441, hsa-miR-4443, hsa-miR-4444, hsa-miR-4446-3p, hsa-miR-4446-5p, hsa-miR-4447, hsa-miR-4449, hsa-miR-4450, hsa-miR-4451, hsa-miR-4458, hsa-miR-4463, hsa-miR-4465, hsa-miR-4468, hsa-miR-4469,
hsa-miR-4470, hsa-miR-4471, hsa-miR-4472, hsa-miR-4475, hsa-miR-4477a, hsa-miR-4477b, hsa-miR-448, hsa-miR-4480, hsa-miR-4481, hsa-miR-4482-5p, hsa-miR-4483, hsa-miR-4486, hsa-miR-4487, hsa-miR-4488, hsa-miR-4489, hsa-miR-4490, hsa-miR-4492, hsa-miR-4494, hsa-miR-4496, hsa-miR-4498, hsa-miR-449a, hsa-miR-449b-3p, hsa-miR-449b-5p, hsa-miR-449c-5p, hsa-miR-4500,
hsa-miR-4501, hsa-miR-4503, hsa-miR-4504, hsa-miR-4505, hsa-miR-4506, hsa-miR-4507, hsa-miR-450a-1-3p, hsa-miR-450a-2-3p, hsa-miR-450b-5p, hsa-miR-4510, hsa-miR-4511, hsa-miR-4513, hsa-miR-4517, hsa-miR-4518, hsa-miR-4519, hsa-miR-4524a-3p, hsa-miR-4524a-5p, hsa-miR-4524b-5p, hsa-miR-4525, hsa-miR-4529-5p, hsa-miR-4530, hsa-miR-4533, hsa-miR-4536-5p, hsa-miR-4537, hsa-miR-454-3p,
hsa-miR-454-5p, hsa-miR-455-3p, hsa-miR-455-5p, hsa-miR-4635, hsa-miR-4638-5p, hsa-miR-4640-3p, hsa-miR-4642, hsa-miR-4643, hsa-miR-4644, hsa-miR-4645-5p, hsa-miR-4646-5p, hsa-miR-4647, hsa-miR-4649-3p, hsa-miR-4650-3p, hsa-miR-4651, hsa-miR-4652-3p, hsa-miR-4652-5p, hsa-miR-4653-3p, hsa-miR-4656, hsa-miR-4659a-3p, hsa-miR-4659b-3p, hsa-miR-466, hsa-miR-4661-5p, hsa-miR-4662a-3p, hsa-miR-4662a-5p,
hsa-miR-4662b, hsa-miR-4665-5p, hsa-miR-4666a-3p, hsa-miR-4666a-5p, hsa-miR-4666b, hsa-miR-4667-3p, hsa-miR-4667-5p, hsa-miR-4668-3p, hsa-miR-4668-5p, hsa-miR-4670-5p, hsa-miR-4671-3p, hsa-miR-4673, hsa-miR-4675, hsa-miR-4676-5p, hsa-miR-4677-5p, hsa-miR-4680-5p, hsa-miR-4681, hsa-miR-4684-3p, hsa-miR-4685-3p, hsa-miR-4685-5p, hsa-miR-4689, hsa-miR-4691-3p, hsa-miR-4691-5p, hsa-miR-4693-5p, hsa-miR-4694-3p,
hsa-miR-4694-5p, hsa-miR-4695-5p, hsa-miR-4697-3p, hsa-miR-4697-5p, hsa-miR-4699-3p, hsa-miR-4699-5p, hsa-miR-4700-5p, hsa-miR-4701-3p, hsa-miR-4701-5p, hsa-miR-4703-3p, hsa-miR-4703-5p, hsa-miR-4707-3p, hsa-miR-4707-5p, hsa-miR-4709-5p, hsa-miR-4710, hsa-miR-4711-5p, hsa-miR-4714-3p, hsa-miR-4716-3p, hsa-miR-4716-5p, hsa-miR-4717-5p, hsa-miR-4719, hsa-miR-4720-3p, hsa-miR-4720-5p, hsa-miR-4722-3p, hsa-miR-4722-5p,
hsa-miR-4723-3p, hsa-miR-4723-5p, hsa-miR-4724-3p, hsa-miR-4725-3p, hsa-miR-4727-5p, hsa-miR-4728-5p, hsa-miR-4729, hsa-miR-4731-3p, hsa-miR-4731-5p, hsa-miR-4732-3p, hsa-miR-4732-5p, hsa-miR-4733-5p, hsa-miR-4736, hsa-miR-4738-5p, hsa-miR-4739, hsa-miR-4741, hsa-miR-4742-3p, hsa-miR-4743-3p, hsa-miR-4745-3p, hsa-miR-4745-5p, hsa-miR-4747-5p, hsa-miR-4753-3p, hsa-miR-4753-5p, hsa-miR-4755-3p, hsa-miR-4755-5p,
hsa-miR-4756-3p, hsa-miR-4756-5p, hsa-miR-4758-3p, hsa-miR-4758-5p, hsa-miR-4760-3p, hsa-miR-4760-5p, hsa-miR-4762-3p, hsa-miR-4765, hsa-miR-4766-3p, hsa-miR-4766-5p, hsa-miR-4768-3p, hsa-miR-4768-5p, hsa-miR-4769-3p, hsa-miR-4772-3p, hsa-miR-4773, hsa-miR-4774-5p, hsa-miR-4775, hsa-miR-4778-5p, hsa-miR-4779, hsa-miR-4780, hsa-miR-4781-5p, hsa-miR-4782-5p, hsa-miR-4783-5p, hsa-miR-4784, hsa-miR-4786-5p,
hsa-miR-4787-3p, hsa-miR-4789-3p, hsa-miR-4789-5p, hsa-miR-4793-3p, hsa-miR-4795-3p, hsa-miR-4796-3p, hsa-miR-4799-3p, hsa-miR-4801, hsa-miR-4803, hsa-miR-4804-3p, hsa-miR-4804-5p, hsa-miR-483-3p, hsa-miR-484, hsa-miR-485-5p, hsa-miR-486-3p, hsa-miR-487a-5p, hsa-miR-487b-3p, hsa-miR-487b-5p, hsa-miR-488-3p, hsa-miR-488-5p, hsa-miR-489-3p, hsa-miR-490-3p, hsa-miR-491-3p, hsa-miR-491-5p, hsa-miR-493-3p,
hsa-miR-494-3p, hsa-miR-494-5p, hsa-miR-495-3p, hsa-miR-495-5p, hsa-miR-496, hsa-miR-497-3p, hsa-miR-497-5p, hsa-miR-498-5p, hsa-miR-499a-5p, hsa-miR-5000-5p, hsa-miR-5001-3p, hsa-miR-5001-5p, hsa-miR-5003-3p, hsa-miR-5006-3p, hsa-miR-5006-5p, hsa-miR-5007-3p, hsa-miR-5009-3p, hsa-miR-5009-5p, hsa-miR-500a-3p, hsa-miR-500a-5p, hsa-miR-500b-3p, hsa-miR-501-5p, hsa-miR-5010-3p, hsa-miR-5010-5p, hsa-miR-5011-5p,
hsa-miR-503-5p, hsa-miR-504-5p, hsa-miR-505-3p, hsa-miR-505-5p, hsa-miR-506-3p, hsa-miR-506-5p, hsa-miR-507, hsa-miR-508-5p, hsa-miR-5088-5p, hsa-miR-5089-5p, hsa-miR-5092, hsa-miR-5094, hsa-miR-510-3p, hsa-miR-5100, hsa-miR-511-3p, hsa-miR-512-3p, hsa-miR-513a-3p, hsa-miR-513a-5p, hsa-miR-513c-3p, hsa-miR-514a-3p, hsa-miR-514a-5p, hsa-miR-514b-3p, hsa-miR-515-5p, hsa-miR-516b-5p, hsa-miR-5186,
hsa-miR-5187-3p, hsa-miR-5187-5p, hsa-miR-5189-3p, hsa-miR-5189-5p, hsa-miR-518a-5p, hsa-miR-5193, hsa-miR-5195-5p, hsa-miR-5196-3p, hsa-miR-5196-5p, hsa-miR-5197-3p, hsa-miR-5197-5p, hsa-miR-519a-3p, hsa-miR-519b-3p, hsa-miR-519c-3p, hsa-miR-519d-3p, hsa-miR-519d-5p, hsa-miR-519e-5p, hsa-miR-520a-3p, hsa-miR-520a-5p, hsa-miR-520b-3p, hsa-miR-520c-3p, hsa-miR-520d-3p, hsa-miR-520d-5p, hsa-miR-520e-3p, hsa-miR-520f-3p,
hsa-miR-520g-3p, hsa-miR-520h, hsa-miR-522-3p, hsa-miR-524-5p, hsa-miR-525-5p, hsa-miR-526b-3p, hsa-miR-526b-5p, hsa-miR-527, hsa-miR-532-3p, hsa-miR-532-5p, hsa-miR-541-3p, hsa-miR-541-5p, hsa-miR-542-3p, hsa-miR-542-5p, hsa-miR-544a, hsa-miR-544b, hsa-miR-545-3p, hsa-miR-548a-5p, hsa-miR-548aa, hsa-miR-548ab, hsa-miR-548ac, hsa-miR-548ad-5p, hsa-miR-548ae-3p, hsa-miR-548ae-5p, hsa-miR-548ah-3p,
hsa-miR-548ah-5p, hsa-miR-548aj-3p, hsa-miR-548aj-5p, hsa-miR-548ak, hsa-miR-548am-3p, hsa-miR-548am-5p, hsa-miR-548ap-3p, hsa-miR-548ap-5p, hsa-miR-548aq-3p, hsa-miR-548aq-5p, hsa-miR-548ar-5p, hsa-miR-548as-3p, hsa-miR-548as-5p, hsa-miR-548at-3p, hsa-miR-548au-5p, hsa-miR-548av-3p, hsa-miR-548av-5p, hsa-miR-548aw, hsa-miR-548ay-3p, hsa-miR-548ay-5p, hsa-miR-548az-5p, hsa-miR-548b-5p, hsa-miR-548bb-3p, hsa-miR-548bb-5p, hsa-miR-548c-3p,
hsa-miR-548c-5p, hsa-miR-548d-3p, hsa-miR-548d-5p, hsa-miR-548f-5p, hsa-miR-548g-3p, hsa-miR-548g-5p, hsa-miR-548h-3p, hsa-miR-548h-5p, hsa-miR-548i, hsa-miR-548j-3p, hsa-miR-548j-5p, hsa-miR-548k, hsa-miR-548l, hsa-miR-548n, hsa-miR-548o-5p, hsa-miR-548p, hsa-miR-548s, hsa-miR-548t-3p, hsa-miR-548t-5p, hsa-miR-548u, hsa-miR-548v, hsa-miR-548w, hsa-miR-548x-3p, hsa-miR-548x-5p, hsa-miR-548y,
hsa-miR-548z, hsa-miR-549a-3p, hsa-miR-550a-3-5p, hsa-miR-550a-5p, hsa-miR-551b-5p, hsa-miR-552-5p, hsa-miR-553, hsa-miR-556-3p, hsa-miR-557, hsa-miR-5571-5p, hsa-miR-5572, hsa-miR-558, hsa-miR-5581-5p, hsa-miR-5582-3p, hsa-miR-5582-5p, hsa-miR-5584-3p, hsa-miR-5584-5p, hsa-miR-5585-3p, hsa-miR-5586-3p, hsa-miR-5587-5p, hsa-miR-5588-3p, hsa-miR-5588-5p, hsa-miR-5589-3p, hsa-miR-5589-5p, hsa-miR-559,
hsa-miR-5590-3p, hsa-miR-5591-5p, hsa-miR-561-3p, hsa-miR-561-5p, hsa-miR-562, hsa-miR-564, hsa-miR-567, hsa-miR-5682, hsa-miR-5683, hsa-miR-5688, hsa-miR-569, hsa-miR-5691, hsa-miR-5692a, hsa-miR-5692b, hsa-miR-5692c, hsa-miR-5693, hsa-miR-5695, hsa-miR-5696, hsa-miR-5697, hsa-miR-5698, hsa-miR-5699-3p, hsa-miR-5699-5p, hsa-miR-570-3p, hsa-miR-5704, hsa-miR-5706,
hsa-miR-571, hsa-miR-574-5p, hsa-miR-575, hsa-miR-576-3p, hsa-miR-577, hsa-miR-578, hsa-miR-5787, hsa-miR-579-3p, hsa-miR-582-5p, hsa-miR-583, hsa-miR-586, hsa-miR-587, hsa-miR-588, hsa-miR-590-3p, hsa-miR-590-5p, hsa-miR-593-3p, hsa-miR-595, hsa-miR-600, hsa-miR-603, hsa-miR-604, hsa-miR-605-3p, hsa-miR-605-5p, hsa-miR-606, hsa-miR-607, hsa-miR-6072,
hsa-miR-6073, hsa-miR-6074, hsa-miR-6077, hsa-miR-6079, hsa-miR-608, hsa-miR-6081, hsa-miR-6086, hsa-miR-6089, hsa-miR-6090, hsa-miR-610, hsa-miR-612, hsa-miR-6124, hsa-miR-6127, hsa-miR-6128, hsa-miR-6129, hsa-miR-6130, hsa-miR-6131, hsa-miR-6132, hsa-miR-6133, hsa-miR-6134, hsa-miR-615-3p, hsa-miR-616-5p, hsa-miR-617, hsa-miR-619-5p, hsa-miR-622,
hsa-miR-623, hsa-miR-624-3p, hsa-miR-625-5p, hsa-miR-626, hsa-miR-627-3p, hsa-miR-629-3p, hsa-miR-630, hsa-miR-637, hsa-miR-640, hsa-miR-642a-5p, hsa-miR-642b-5p, hsa-miR-645, hsa-miR-646, hsa-miR-647, hsa-miR-649, hsa-miR-6499-3p, hsa-miR-650, hsa-miR-6501-5p, hsa-miR-6502-3p, hsa-miR-6505-3p, hsa-miR-6506-5p, hsa-miR-6507-3p, hsa-miR-6507-5p, hsa-miR-6509-5p, hsa-miR-651-3p,
hsa-miR-6511a-3p, hsa-miR-6511a-5p, hsa-miR-6511b-3p, hsa-miR-6511b-5p, hsa-miR-6512-3p, hsa-miR-6513-5p, hsa-miR-6514-3p, hsa-miR-6515-3p, hsa-miR-6515-5p, hsa-miR-6516-5p, hsa-miR-654-3p, hsa-miR-654-5p, hsa-miR-655-3p, hsa-miR-656-3p, hsa-miR-657, hsa-miR-659-3p, hsa-miR-660-3p, hsa-miR-661, hsa-miR-663a, hsa-miR-664a-3p, hsa-miR-664b-3p, hsa-miR-665, hsa-miR-670-3p, hsa-miR-670-5p, hsa-miR-671-5p,
hsa-miR-6715b-5p, hsa-miR-6719-3p, hsa-miR-6720-5p, hsa-miR-6722-3p, hsa-miR-6722-5p, hsa-miR-6726-5p, hsa-miR-6727-3p, hsa-miR-6728-3p, hsa-miR-6729-3p, hsa-miR-6731-5p, hsa-miR-6732-3p, hsa-miR-6732-5p, hsa-miR-6733-3p, hsa-miR-6733-5p, hsa-miR-6734-3p, hsa-miR-6736-3p, hsa-miR-6736-5p, hsa-miR-6738-3p, hsa-miR-6739-3p, hsa-miR-6739-5p, hsa-miR-6740-5p, hsa-miR-6741-3p, hsa-miR-6742-3p, hsa-miR-6744-5p, hsa-miR-6745,
hsa-miR-6747-3p, hsa-miR-6747-5p, hsa-miR-6748-3p, hsa-miR-6748-5p, hsa-miR-6749-3p, hsa-miR-675-3p, hsa-miR-6750-5p, hsa-miR-6751-3p, hsa-miR-6751-5p, hsa-miR-6752-3p, hsa-miR-6752-5p, hsa-miR-6754-5p, hsa-miR-6756-3p, hsa-miR-6756-5p, hsa-miR-6757-3p, hsa-miR-6758-3p, hsa-miR-6758-5p, hsa-miR-6759-3p, hsa-miR-676-5p, hsa-miR-6760-5p, hsa-miR-6762-3p, hsa-miR-6762-5p, hsa-miR-6763-5p, hsa-miR-6764-3p, hsa-miR-6764-5p,
hsa-miR-6766-5p, hsa-miR-6767-3p, hsa-miR-6769a-5p, hsa-miR-6769b-3p, hsa-miR-6769b-5p, hsa-miR-6770-5p, hsa-miR-6772-3p, hsa-miR-6773-3p, hsa-miR-6775-3p, hsa-miR-6776-5p, hsa-miR-6777-3p, hsa-miR-6777-5p, hsa-miR-6778-3p, hsa-miR-6779-5p, hsa-miR-6780a-5p, hsa-miR-6780b-3p, hsa-miR-6780b-5p, hsa-miR-6781-5p, hsa-miR-6783-3p, hsa-miR-6783-5p, hsa-miR-6784-3p, hsa-miR-6785-5p, hsa-miR-6787-3p, hsa-miR-6787-5p, hsa-miR-6788-5p,
hsa-miR-6791-3p, hsa-miR-6792-3p, hsa-miR-6792-5p, hsa-miR-6793-3p, hsa-miR-6793-5p, hsa-miR-6794-5p, hsa-miR-6795-3p, hsa-miR-6795-5p, hsa-miR-6797-5p, hsa-miR-6798-5p, hsa-miR-6799-3p, hsa-miR-6799-5p, hsa-miR-6800-3p, hsa-miR-6801-3p, hsa-miR-6801-5p, hsa-miR-6803-5p, hsa-miR-6804-5p, hsa-miR-6805-3p, hsa-miR-6805-5p, hsa-miR-6806-5p, hsa-miR-6807-5p, hsa-miR-6808-3p, hsa-miR-6808-5p, hsa-miR-6809-3p, hsa-miR-6810-3p,
hsa-miR-6810-5p, hsa-miR-6811-3p, hsa-miR-6811-5p, hsa-miR-6814-5p, hsa-miR-6815-3p, hsa-miR-6816-5p, hsa-miR-6817-3p, hsa-miR-6817-5p, hsa-miR-6818-3p, hsa-miR-6818-5p, hsa-miR-6819-3p, hsa-miR-6822-5p, hsa-miR-6824-3p, hsa-miR-6825-5p, hsa-miR-6826-5p, hsa-miR-6827-3p, hsa-miR-6827-5p, hsa-miR-6829-3p, hsa-miR-6829-5p, hsa-miR-6830-5p, hsa-miR-6831-5p, hsa-miR-6832-3p, hsa-miR-6832-5p, hsa-miR-6833-3p, hsa-miR-6836-5p,
hsa-miR-6837-5p, hsa-miR-6838-5p, hsa-miR-6839-5p, hsa-miR-6840-3p, hsa-miR-6841-3p, hsa-miR-6842-3p, hsa-miR-6842-5p, hsa-miR-6844, hsa-miR-6845-3p, hsa-miR-6845-5p, hsa-miR-6846-3p, hsa-miR-6847-3p, hsa-miR-6847-5p, hsa-miR-6849-3p, hsa-miR-6849-5p, hsa-miR-6851-5p, hsa-miR-6852-5p, hsa-miR-6853-3p, hsa-miR-6854-5p, hsa-miR-6855-3p, hsa-miR-6856-5p, hsa-miR-6857-3p, hsa-miR-6857-5p, hsa-miR-6858-3p, hsa-miR-6858-5p,
hsa-miR-6859-5p, hsa-miR-6860, hsa-miR-6862-3p, hsa-miR-6864-3p, hsa-miR-6866-3p, hsa-miR-6867-3p, hsa-miR-6867-5p, hsa-miR-6868-3p, hsa-miR-6868-5p, hsa-miR-6870-3p, hsa-miR-6870-5p, hsa-miR-6871-3p, hsa-miR-6871-5p, hsa-miR-6873-3p, hsa-miR-6873-5p, hsa-miR-6875-3p, hsa-miR-6876-3p, hsa-miR-6877-3p, hsa-miR-6878-5p, hsa-miR-6881-3p, hsa-miR-6882-3p, hsa-miR-6882-5p, hsa-miR-6883-3p, hsa-miR-6883-5p, hsa-miR-6884-3p,
hsa-miR-6884-5p, hsa-miR-6885-3p, hsa-miR-6885-5p, hsa-miR-6887-3p, hsa-miR-6887-5p, hsa-miR-6889-5p, hsa-miR-6890-3p, hsa-miR-6891-3p, hsa-miR-6892-3p, hsa-miR-6892-5p, hsa-miR-6893-3p, hsa-miR-6893-5p, hsa-miR-6894-5p, hsa-miR-6895-3p, hsa-miR-7-1-3p, hsa-miR-7-2-3p, hsa-miR-7-5p, hsa-miR-708-5p, hsa-miR-7106-3p, hsa-miR-7106-5p, hsa-miR-7107-5p, hsa-miR-7109-5p, hsa-miR-7110-3p, hsa-miR-7110-5p, hsa-miR-7111-3p,
hsa-miR-7111-5p, hsa-miR-7112-3p, hsa-miR-7113-3p, hsa-miR-7113-5p, hsa-miR-7151-3p, hsa-miR-7151-5p, hsa-miR-7152-5p, hsa-miR-7154-3p, hsa-miR-7154-5p, hsa-miR-7155-5p, hsa-miR-7158-3p, hsa-miR-7159-5p, hsa-miR-7161-5p, hsa-miR-7162-3p, hsa-miR-744-3p, hsa-miR-744-5p, hsa-miR-7515, hsa-miR-758-3p, hsa-miR-759, hsa-miR-760, hsa-miR-761, hsa-miR-762, hsa-miR-764, hsa-miR-765, hsa-miR-766-3p,
hsa-miR-766-5p, hsa-miR-767-5p, hsa-miR-769-3p, hsa-miR-769-5p, hsa-miR-7703, hsa-miR-7705, hsa-miR-7844-5p, hsa-miR-7847-3p, hsa-miR-7848-3p, hsa-miR-7849-3p, hsa-miR-7851-3p, hsa-miR-7852-3p, hsa-miR-7854-3p, hsa-miR-7855-5p, hsa-miR-7856-5p, hsa-miR-7974, hsa-miR-7976, hsa-miR-7977, hsa-miR-802, hsa-miR-8054, hsa-miR-8055, hsa-miR-8056, hsa-miR-8058, hsa-miR-8059, hsa-miR-8060,
hsa-miR-8061, hsa-miR-8062, hsa-miR-8063, hsa-miR-8064, hsa-miR-8066, hsa-miR-8070, hsa-miR-8073, hsa-miR-8076, hsa-miR-8077, hsa-miR-8079, hsa-miR-8082, hsa-miR-8084, hsa-miR-8085, hsa-miR-8087, hsa-miR-8089, hsa-miR-8485, hsa-miR-873-3p, hsa-miR-873-5p, hsa-miR-874-3p, hsa-miR-875-3p, hsa-miR-876-5p, hsa-miR-877-3p, hsa-miR-877-5p, hsa-miR-887-5p, hsa-miR-888-3p,
hsa-miR-888-5p, hsa-miR-891a-3p, hsa-miR-892a, hsa-miR-892c-5p, hsa-miR-9-3p, hsa-miR-9-5p, hsa-miR-920, hsa-miR-922, hsa-miR-924, hsa-miR-92a-2-5p, hsa-miR-92a-3p, hsa-miR-92b-3p, hsa-miR-93-3p, hsa-miR-93-5p, hsa-miR-933, hsa-miR-936, hsa-miR-939-3p, hsa-miR-939-5p, hsa-miR-940, hsa-miR-942-3p, hsa-miR-942-5p, hsa-miR-943, hsa-miR-944, hsa-miR-9500, hsa-miR-96-5p,
hsa-miR-98-3p, hsa-miR-98-5p, hsa-miR-99a-5p, hsa-miR-99b-5p
